Organism: Candida albicans SC5314
Source: Candida Genome Database phenotype annotations

Genes whose perturbation gives this phenotype (3):
- SWE1 (tyrosine protein kinase): null, homozygous diploid, classical genetics PMID:14769857
- PMT1 (dolichyl-phosphate-mannose-protein mannosyltransferase): null, homozygous diploid, classical genetics, liquid YP medium, 37 deg C PMID:9694829
- PDE2 (3',5'-cyclic-nucleotide phosphodiesterase): null, homozygous diploid, classical genetics, liquid YPD, 35 deg C PMID:14523128

Phenotype: pseudohyphal growth: normal
Growth in a pattern that occurs in conditions of nitrogen limitation and abundant fermentable carbon source. Cells become elongated, switch to a unipolar budding pattern, remain physically attached to each other, and invade the growth substrate.
